Gene list: noradrenergic neuron development
Species: Danio rerio
Database: FishEnrichr library Phenotype GeneRIF Predicted zscore
Set type: genes predicted for the term from their co-expression with genes already linked to it

Genes (100):
ajuba, alcamb, arf1, arf5, ascl1a, ascl1b, boc, cav3, ccndx, cdh2, cdkn1ca, cdx4, cemip2, col18a1a, cxcl12b, cyp26c1, dbx1b, dla, dld, dlx5a, dpy30, e2f7, eif1axb, elavl1a, epha4a,
ewsr1a, fbl, fezf2, fgf3, fzd7a, gar1, gata2a, gbx2, gli2a, gli2b, gpc4, greb1, her1, her12, her2, her8a, hes6, hoxb1a, hoxd4a, id1, igf2bp1, isl2a, lfng, mab21l2, mdka,
meis3, meox1, msgn1, myf5, naca, neurog1, nkx6-1, nkx6-2, nog1, notch3, nr2e1, nr2f1a, nrarpa, olig4, otpb, pbx4, pcdh18b, pitx3, plod1a, pmm2, pou3f2b, prdm12b, prim1, ptch2, ptmab,
rpl22, rpl36, rps19, ryk, sae1, sec31a, selenoh, serpinh1b, six3b, smad1, smarca4a, smo, sox11a, sox2, ssrp1a, tbx2a, tfap2a, tnnt2c, tnnt3a, vangl2, wls, wnt5b, yap1, zbtb16a, znf503
